PD132880
Homo sapiens, Probes & Drugs

Targets (4):
- CYP1A2 (cytochrome P450 family 1 subfamily A member 2): biochemical pActivity 4.8
- CYP3A4 (cytochrome P450 family 3 subfamily A member 4): biochemical pActivity 4.8
- KMT2A (lysine methyltransferase 2A): biochemical pActivity 4.4
- MEN1 (menin 1): biochemical pActivity 4.4
